Organism: Rattus norvegicus
Source: miEAA, GO Annotations indirect mature

microRNAs (7):
rno-let-7a-5p, rno-miR-1-3p, rno-miR-135a-5p, rno-miR-181d-3p, rno-miR-290, rno-miR-29b-3p, rno-miR-378a-5p

microRNA set: sarcomere (GO:0030017)
